# Porphyrin Metabolism

Organism: Homo sapiens
Source: SMPDB, Enrichment Map gene sets

Genes (16):
PPOX, FLVCR2, COX15, COX10, HMBS, UROS, FTMT, UGT2B11, ALAD, HMOX1, BLVRA, FECH, ALAS1, GUSB, UROD, CPOX

Identifier: SMP0000024
